Gene list: glioma
Species: Homo sapiens
Database: Harmonizome dataset GWASdb SNP-Phenotype Associations
Description: A cell type cancer that has_material_basis_in glial cells and is located_in brain or located_in spine. (Human Disease Ontology, DOID_3070)
Link: http://jjwanglab.org/gwasdb/gwasdb2/gwasdb2/go_trait/HP:0009733
Set type: phenotype
Association: gene-phenotype associations by manual GWAS curation
Measurement: genetic association by data aggregation from genome-wide association and other genetic association studies

Genes (99):
TERT, CDKN2B-AS1, CDKN2B, SLC25A24, RTEL1, PHLDB1, KIF26B, SHANK2, SMYD3, SLC35A3, EGFR, DBT, TRAF5, ACOT11, PLA2G4A, MIR205HG, KAZN, SVBP, RLF, PLD5, SLC71A1, TRMT13, SASS6, OR2M7, LEPR,
LRP1B, PARD3B, ANKAR, PMS1, VWA3B, SRBD1, SPP2, MGMT, SSBP2, APBA2, USP10, KAT2B, LINC00189, DCC, ABCC1, FARP1, CACNA1C, OGFRL1, FRMD8, PCSK6, IQSEC3, ITPR2, MAN1B1, LOC146513, SHROOM3,
ZMYND15, TTYH1, LOC100507195, BTNL2, ALKBH6, DOCK1, CLIP3, SRGAP1, SCARB1, PTPRO, PAQR5, GPA33, ADARB2, AIFM2, SP100, GTSF1, RNF168, FAM13A, DPH6, MRPL23, FOXP1, ARHGEF10, PPA2, DLG2, PRKN,
GNAI1, NUDT3, PITPNM3, DOCK5, CDH23, DGKI, TMEM222, CEP128, DAB1, PKHD1, GABRB1, AADACL3, ARID1A, INSC, LOXHD1, MARCHF1, MTHFR, SLIT3, MROH2A, RAI1, MTUS1, ADGRB3, SASH1, ONECUT2
